Organism: Rattus norvegicus
Source: Alliance of Genome Resources disease annotations
Evidence codes: IEA electronic annotation

Associated genes (1):
- Gjc2 (gap junction protein, gamma 2): implicated via orthology, IEA based on GJC2 (Hsa)

Disease: hereditary spastic paraplegia 44
A hereditary spastic paraplegia that has material basis in mutation in the GJC2 gene on chromosome 1q42.
Identifier: DOID:0110796
Synonyms: autosomal recessive spastic paraplegia 44; spastic paraplegia 44; SPG44
Parent terms: is a autosomal recessive disease; is a hereditary spastic paraplegia
